Factor: Elf5 (E74-like factor 5)
Species: Mus musculus
Database: ChIP-Atlas target genes
Method: ChIP-seq peaks within 1 kb of the transcription start site, averaged over public experiments; at most 1,000 genes are listed

Genes ranked by mean peak score (1000):
Nrde2, Or10g1b, Or10g1, Krtap5-26, Gcnt1, Tlr4, Nlrx1, Zfp366, Stx19, Zfp710, Btn2a2, Hddc2, Usp38, Pald1, Nfam1, Pafah2, Slc2a9, Gpx1, Zfp781a, Hscb, Chek2, Bkgd, Lao1, Tmem186, Pmm2,
Zfp668, Zfp646, Etv6, Rhbdl2, Oasl1, 4930555G01Rik, Arhgef39, Slc38a10, Agmo, Bcl2a1a, Tnfsf18, Chmp4b, Mfn2, Commd9, Ccdc32, Il18rap, Bcl2a1b, Coro2a, Bcl2a1c, Trappc9, Mr1, Trabd, Vta1, Ptprj, Cd177,
Gm5458, Plcb4, Picalm, Mark2, Dynlt2a2, Dynlt2a3, Tmem248, Krtcap3, Gm3488, Gm3317, Fbxo11, Slc66a2, Sacm1l, Oser1, Mrps23, Tsc22d4, Asmt, Agl, Tcte3, Ermardl1, Cacna1c, Tex19.1, Gm10408, Cnot8, Rrp15,
Chid1, Slc16a14, Tead4, Arsg, Gm5795, D830030K20Rik, Pzp2, Accs, Gm3012, Gm10413, Rchy1, Cmtm5, Acp7, Wdr62, Lzts3, Xdh, Phactr2, Ctsh, Gpat3, S100a8, Coro1b, Gpr15lg, Wdfy3, Gapdh, Bod1l,
Ankrd22, Timd2, Hyou1, Ptpn18, Sspn, Ctnnd1, Pde1c, Arhgap28, Mcf2l, Agpat1, Or4f58, Ermardl2, Cyb5r4, Pilrb1, Sh2d3c, Lxn, Lcn2, Fes, Hif3a, Ermard, Jkamp, Pld1, Olah, Abracl, Aftph,
Txlnb, Naca, Acap1, Stc1, Ldha, Ube2l3, Tbc1d8, Sgk2, Exph5, Pan3, Txnrd1, Smox, Atxn2, Dop1a, Zfp984, Fbf1, Slc5a1, Catsperg1, Gdi2, Lpo, Rab15, Slc9a1, Elovl1, Stard3, Pik3c3,
Atp2c1, Cyp4f40, Gm11545, Alox5ap, Osbpl2, Med17, Spty2d1, Ptafr, Cryl1, Lpp, Pigr, Spopl, Elk3, Larp4, Mapk1, Siral2, Rnf10, Pkn1, Vps33b, Smg7, Strn, Arhgap32, Kif3b, Exosc4, Aldh3a2,
Pnpo, Ctbp1, Ssh1, Lalba, Mia2, Rrn3, Adamts5, Gstt3, Itgb1, Il15ra, Zfp36l2, Grb2, Acbd5, Ell, Lmo2, Rnasel, Elmo1, Timm21, Fbxo15, Mlph, Tpd52, N4bp2, Mtpn, Sema4b, Pdik1l,
Nup54, Gtf2f2, Gtf2b, 2310057J18Rik, Acot1, Serpine1, Clca2, Zfp148, Gm5797, Arl14ep, Itpkb, Deptor, Slc38a6, Ypel5, Cyb561, Zfp97, Ipcef1, Stxbp6, Dab2ip, Stat5b, Cnot6l, A630023A22Rik, Polg, Rapgef3, Zfp317,
Ehd1, Gfus, Tead1, Nck1, Cyrib, Slc41a1, Capg, Lyn, Zmynd8, Gm38396, Ikzf1, Ino80c, Pon2, Pglyrp1, Tbrg1, Zfp36l1, Bcl2a1d, Acss1, Ank3, Tbc1d32, Gm51425, Creb5, Tmprss4, Htra2, Cuedc2,
H2bc24, H2bc23, H2ac24, H2ac23, Septin4, Bbln, Osbpl7, Scamp3, Prkx, Lrrc49, Iigp1, Esrra, Sirt7, Lypd8l, Ubxn1, Cnot6, Tjp2, Zfp729a, Fbxw7, Sugct, Mplkip, Atp7a, Sppl2a, Med4, Gcc2,
Gne, Ptk2b, Stfa3, Adig, Megf8, Klk1b26, Ifnar1, Egfbp2, H2-Q4, Itgb6, Atxn7l3, Arhgap10, Slc5a9, Rapgef4, Plekhs1, Chmp5, Bag1, Slc5a12, Eif4ebp1, Nudt7, Pi4k2a, Selenop, Tmem203, Ndor1, Tspan33,
Frk, Luc7l, Doc2b, Sftpd, Cox7c, Gnb1, Hs3st3a1, Urm1, Pik3cg, Kifc5b, Slc35f5, Fuca1, Usp19, Nme1, Thg1l, Ciz1, H2-Q8, H2-Q6, Tnk2, 1700029F12Rik, Tbc1d5, Tmem177, Mrps18c, Helq, Arhgef38,
Snx4, Rgmb, Stc2, Ltf, Dcaf12, Stra6, Exoc6b, Tmem222, Tlr3, Zfp652, Tnpo3, Rin1, Eef1g, Aggf1, Bms1, Card9, Stt3b, Rpl32, Cidea, Zfp960, Ddx24, Rps19, Nuf2, Hps5, Gtf2h1,
Cyp4a10, Polr3a, Fmo2, Hr, Mocs2, Zc3h10, Rps26, Bnip2, Rap1b, Pygb, Jdp2, Ccdc121rt3, L3hypdh, Gm11437, Lman2, Gabrp, Ncs1, Sp2, Arhgap11a, Stat1, Phactr1, Ctsc, Tpcn2, Spint2, Frmd4a,
Samd12, Arb2a, Klhl18, Rwdd1, Ammecr1l, Tfpt, Prpf31, Tmed4, Enpp3, Nr2c2, Ube2h, Sec31a, Tnfrsf11a, Il1rl2, Zfp395, Mims2, Wfdc2, Gse1, Obi1, Atg16l1, Prkch, Mcc, Ldah, Hivep2, 2310030G06Rik,
Mknk1, Tbkbp1, Bahd1, Epsti1, Itgav, Zfp26, Sco1, Adprm, Prmt6, Lrrk1, Sema4d, Eps8, Slc25a45, Dennd1b, Oard1, Nfya, Slc39a13, Rps17, Atp9a, Vps4b, Fam227b, Dtwd1, Wdr89, Raly, Pdgfd,
Nwd1, Alpk1, Utp3, Itga1, Tfrc, Sh2b2, Eif2ak2, St6galnac6, Adprh, H2-L, H2-D1, Ciao2a, Slc38a7, Malt1, Zfp553, Fam110a, Prune1, Tkt, Zfp202, Pals1, Top3b, Sumo1, D8Ertd738e, Tmem40, Slc35a3,
Bbs4, Ifne, Tchp, Lurap1l, Mrps33, Shisa5, Kbtbd13, Ints11, Cptp, B3galt9, Dtna, Rbm39, Ddx46, Ddx18, BC004004, Ppp4r3b, Mrpl1, Nqo2, Zfp622, 4833420G17Rik, Tnfsf13, Nab1, Sec16b, Wdr81, Pdss1,
Hmgcl, Vps26c, Sde2, Slc67a1, Ifnlr1, Bpifb5, Cutc, Cox15, Rbm47, Brpf1, Fam120b, Irf2, Wap, Ppip5k2, Gin1, Snrpd1, Wdfy2, Vmp1, Ptrh2, Clta, Naa60, Kctd5, Def8, Rhpn2, Il17c,
Rbm34, Senp1, Pfkm, Trim25, Tfap4, Slc31a2, Fam167b, Cxcl17, Cd2ap, Mrpl44, Gulp1, Wwox, Knl1, Mcl1, Ddx55, Retreg1, Nt5c, Gpr155, Thbs4, Tcn2, Rps7, Dnajc6, Oas1c, Oas1b, Chd9,
Arrdc2, Rasal1, Nadk, Krt23, Trip11, P3h2, Trappc14, Fryl, Kcnk6, Tmem154, Sipa1l3, Gtf3c4, Ddx31, Sdhaf2, Cpsf7, Hnrnpf, Uspl1, Npdc1, Chordc1, Tbpl1, Napg, Krtap10-4, Stk40, Prpf40b, Capn10,
Spred2, Inpp1, Ubxn4, Fcna, Ccdc88b, Kdm4c, Shroom4, Mrps16, Trappc11, Rwdd4a, Cyp24a1, Thumpd3, Mvd, Gfm1, Baz1a, Slc35a5, Mks1, Atg3, H4c9, Irf1, Ankrd17, Zfp472, Tbc1d14, Pcyt1a, Fanca,
Rnpc3, Hjurp, A730008H23Rik, Sft2d1, Pus7l, Irak4, Pdcd7, Clint1, Mdp1, Rgl1, Arpc5, Actr3, Fbxo24, Col24a1, Gorasp2, Cradd, Rapgef2, Adamts15, Tnk1, Mterf1a, Golt1a, Usp6nl, Tsku, Edn2, Bcam,
Ebna1bp2, Cfap57, Eif3c, Card6, Erlin2, Znrf1, Arpc1b, Cald1, Naga, Actr2, Galnt7, Prickle2, Ctbp2, Lsm6, Blmh, Cx3cl1, Mcrs1, Ubl5, Smim22, Fbxl12, Qars1, Haus6, Hoxa3, Slc37a1, Drg2,
Zfp1, Vcpip1, Hsd17b11, Synrg, Tm9sf1, Upb1, Klhl20, Slc35b2, Zfp809, Mterf1b, Tspan15, Aldoc, Nol11, Csf2rb, Kmt5a, Igsf5, Ptgr2, Cep70, Exoc2, Vps72, Lyrm7, Wfdc3, Kifc1, Cap1, Rasef,
Rab32, Grcc10, Actn2, Zdhhc6, Vti1a, Rpl38, Nos1ap, Fnbp4, Nsun5, Kansl3, Rassf1, Rbm45, Ptprk, Armc7, Fam174c, Cacng4, Cacybp, Nufip2, Tent2, Lrrc51, Slc67a2, Ccdc107, Tspyl1, Mindy1, Prkag2,
Rock2, Pdcl, Pot1a, Trim55, Rprd2, Lcp1, C9orf72, Aaas, Arhgap18, Tpd52l1, Epdr1, Wbp1l, Rps12, Mgat4b, Prr13, Gripap1, Pigm, Saysd1, Nup153, Cdc42, Tjp3, Angel2, Tssk6, Ndufa13, Lrrc59,
Itpripl1, Cetn1, Wdr11, Utp18, Mbtd1, Atp6v1b1, Pcnx3, Map3k11, Ampd3, Vwa8, Zfp513, Sdf4, B3galt6, Fbrs, Zfp120, Unc119, Myl12b, Gpsm3, Vars1, Unc5cl, P2rx7, D17H6S56E-5, Bin3, Acot7, Sdcbp,
Mlana, Tab1, Fcrl1, Cnot10, Dlec1, Gdpgp1, Cib1, Cherp, Spout1, Scube1, Cdc34, Pdcd6ip, Majin, Gpr35, Avpr2, Il33, Trp53rkb, Ipo8, Srsf1, Ints4, Aldh18a1, Eif2s1, Atp6v1d, Sbno2, Rnf168,
Mon1b, Etf1, Ak4, Herc2, Smarcd2, Birc3, BC003965, Slc25a54, Fra10ac1, Dhx16, Cirbp, Fen1, Eif3f, Lyzl4, Cblc, Zcchc7, Yap1, Gna15, Trnt1, Tm9sf2, Eeig2, Fam3d, Adgrf4, Ggps1, Riok3,
Tnfaip1, Ift20, Cdk11b, Lrfn4, Smim33, Ergic2, Zfp28, Ccl9, Lypla2, Lims1, 5730455P16Rik, Slc71a2, H2ac19, H2ac18, Ccnl1, Klk1b11, Ttc39a, Nr4a1, Pex12, Crip2, Fam50b, Mzt2, Klc4, Arpp19, Rbfox2,
G6pc3, Ica1, Snw1, Ilf2, Zfp532, Ric8a, Cldn12, Bet1l, Nfkb2, Tes, Pin1, Atxn7l1, Ireb2, Utp20, Trim36, Agbl5, Noazfp, Rbms1, Ldb1, Zfp512, Myoz2, Mapk7, Hpgd, Crebrf, Zc3hc1,
Trmt2a, Ranbp1, Nup214, Mpv17, Nfatc3, Hlcs, Gpr19, Osbpl5, Mettl6, Fbh1, Eaf1, Ankrd16, Ms4a6d, Piwil2, Vrk1, Pex3, Fcf1, Arel1, Adat2, Coa4, Prpf19, Plcb2, Arg1, Snx17, Eif2b4,
Slc25a46, Cebpd, Mef2d, Prr14l, Rapgef5, Mrps31, Tmem232, Nip7, Myg1, Cog8, Pipox, Snrnp200, 1810024B03Rik, Rps6, Tram2, Amt, Prxl2a, Fem1c, Zfp943, Zfp942, Gba1, Abcg8, Abcg5, Nfyc, Imp3,
Abhd17c, Ifih1, Ndufb5, Mrpl47, Alad, Washc1, Gm6712, Depdc1b, Cars2, Rpl34-ps1, Rpl34, Eif6, Rnf115, Polr3c, Samd10, Cdkn1a, Smarca2, Plekha7, Acsl4, Ly6g6e, Arhgef10l, Lratd2, Cdk19, Rab17, Lsg1,
Man1a2, Slc25a32, Dcaf13, Lamtor5, Htatip2, Ywhab, Tcf3, Suds3, Gpd2, Dynlt2b, Exosc6, Rnpep, Ikbkb, Acap2, Rrp8, Ilk, Cfap20, Mtif3, Epcam, Arap1, Ube2t, Ccdc15, Afdn, Upp2, Rph3al,
Rassf9, Anxa7, Acvr1, Tbc1d4, Dnajc14, Tmem37, Itpr1, Dhx15, Atg7, D630039A03Rik, Rab11a, Sema3f, Cep63, Anapc13, Thbd, Sptbn1, Cstf3, Trf, Zfp51, Rnf31, Psme2, H4c18, Cd82, Ift46, Gpatch4,
Rbbp5, Tada3, Rpl29, Lad1, Arpc4, Gm6570, Trp53rka, Zfp946, Gtf2f1, Eapp, Zfp944, Zfp758, Il15, Disc1, Rfc1, Kif9, Atad2, Vstm5, Slc30a5, H2-Q9, H2-Q7, Gars1, Amz2, Yipf2, Timm29,
Sh2b1, Pcdh10, Agap1, Satb2, Psmf1, Gabpa, Atp5pf, Krtap10-29, Zfp748, Rnf181, Ndufaf1, Atxn2l, Adgrf1, Rft1, Dynlrb1, Smg8, Sfi1, Man2b2, Trip12, Fbxo36, Taf12, Rbsn, Polr3e, Srsf7, Sf3b2
